GO term: regulation of synaptic plasticity
Species: Mus musculus
Database: Gene Ontology annotations
Description: A process that modulates synaptic plasticity, the ability of synapses to change as circumstances require. They may alter function, such as increasing or decreasing their sensitivity, or they may increase or decrease in actual numbers.
Identifier: GO:0048167
Parent terms: is a modulation of chemical synaptic transmission; is a regulation of biological quality
Child terms with annotated genes: negative regulation of synaptic plasticity (7); positive regulation of synaptic plasticity (15); regulation of neuronal synaptic plasticity (80); regulation of synaptic plasticity by chemical substance (2); long-term synaptic potentiation (200); long-term synaptic depression (22); regulation of synaptic scaling (1); regulation of long-term synaptic potentiation (56); regulation of long-term synaptic depression (29); regulation of short-term synaptic potentiation (1); short-term synaptic potentiation (6)
Aspect: biological process
Further genes annotated only to more specific terms: 324
Evidence codes: IBA biological aspect of ancestor; IDA direct assay; IEA electronic annotation; IGI genetic interaction; IMP mutant phenotype; ISO sequence orthology; ISS sequence or structural similarity; TAS traceable author statement

Genes annotated directly (79):
- 2510002D24Rik (RIKEN cDNA 2510002D24 gene): involved in, IMP PMID:35771867
- Ace (angiotensin I converting enzyme): involved in, IDA PMID:35201898
- Adgrb1 (adhesion G protein-coupled receptor B1): involved in, IMP PMID:25751059
- Alg13 (asparagine-linked glycosylation 13): acts upstream of or within, IMP (occurs in hippocampus stratum oriens) PMID:30872163
- Atf4 (activating transcription factor 4): involved in, IMP PMID:12925279
- Atp2b2 (ATPase, Ca++ transporting, plasma membrane 2): acts upstream of or within, IMP PMID:17409239
- Bace1 (beta-site APP cleaving enzyme 1): involved in, TAS PMID:19118188
- Baiap2 (brain-specific angiogenesis inhibitor 1-associated protein 2): acts upstream of or within, IMP PMID:19208628
- Bdnf (brain derived neurotrophic factor): acts upstream of or within, IDA PMID:16819522; IDA PMID:17442827
- Best1 (bestrophin 1): involved in, IDA PMID:25645137
- Brsk1 (BR serine/threonine kinase 1): involved in, IMP (occurs in CA1 field of hippocampus; occurs in CA2 field of hippocampus; occurs in CA3 field of hippocampus) PMID:26444684
- Calb1 (calbindin 1): involved in, ISO; IEA
- Calb2 (calbindin 2): involved in, IDA PMID:35165172
- Calhm2 (calcium homeostasis modulator family member 2): involved in, IMP PMID:29180673
- Cd2ap (CD2-associated protein): acts upstream of or within, IMP PMID:27076424
- Cdk5 (cyclin dependent kinase 5): involved in, ISS; ISO; IEA
- Chrdl1 (chordin-like 1): involved in, IMP PMID:30344043
- Chrna2 (cholinergic receptor nicotinic alpha 2 subunit): acts upstream of or within, IMP (occurs in visual cortex) PMID:32467358
- Clptm1 (cleft lip and palate associated transmembrane protein 1): acts upstream of or within, IMP (occurs in hippocampus) PMID:38942471
- Cpeb3 (cytoplasmic polyadenylation element binding protein 3): involved in, IMP PMID:24155305
- Ctnnd2 (catenin delta 2): acts upstream of or within, IMP PMID:15380068
- Dag1 (dystroglycan 1): acts upstream of or within, IMP PMID:24753587
- Dipk1c (divergent protein kinase domain 1C): acts upstream of or within, IMP PMID:35858575
- Drd1 (dopamine receptor D1): involved in, IDA PMID:26590421
- Drd2 (dopamine receptor D2): involved in, IEA
- Eif4ebp2 (eukaryotic translation initiation factor 4E binding protein 2): involved in, IMP PMID:16237163; IMP PMID:20347422; IBA
- F2r (coagulation factor II thrombin receptor): involved in, IDA PMID:25645137
- Fgf14 (fibroblast growth factor 14): acts upstream of or within, ISO
- Ghsr (growth hormone secretagogue receptor): involved in, IDA PMID:26590421
- Gipc1 (GIPC PDZ domain containing family, member 1): acts upstream of or within, IMP PMID:16819522
- Grin1 (glutamate receptor, ionotropic, NMDA1 (zeta 1)): acts upstream of or within, IMP PMID:15003177; IMP PMID:8980238; IMP PMID:8980239; IMP PMID:9246451 | involved in, IDA PMID:12008020; IDA PMID:14602821; IDA PMID:15003177
- Grin2a (glutamate receptor, ionotropic, NMDA2A (epsilon 1)): involved in, IMP PMID:12427824; IDA PMID:25645137; IEA
- Grin2b (glutamate receptor, ionotropic, NMDA2B (epsilon 2)): acts upstream of or within, IMP PMID:11719203; IMP PMID:16710293 | involved in, IMP PMID:8789948
- Grin2c (glutamate receptor, ionotropic, NMDA2C (epsilon 3)): involved in, IMP PMID:12427824; IMP PMID:8987814
- Grin2d (glutamate receptor, ionotropic, NMDA2D (epsilon 4)): involved in, IDA PMID:34637787
- Grin3a (glutamate receptor ionotropic, NMDA3A): involved in, ISO; IEA
- Grin3b (glutamate receptor, ionotropic, NMDA3B): involved in, IDA PMID:12008020; IDA PMID:14602821
- Hrh1 (histamine receptor H1): acts upstream of or within, IMP PMID:17145090
- Hrh2 (histamine receptor H2): acts upstream of or within, IMP PMID:17145090
- Htt (huntingtin): acts upstream of or within, IMP PMID:10196373; IMP PMID:17442827
- Igsf11 (immunoglobulin superfamily, member 11): involved in, IMP PMID:26595655
- Itpka (inositol 1,4,5-trisphosphate 3-kinase A): acts upstream of or within, IMP PMID:19890013
- Jph3 (junctophilin 3): involved in, IBA
- Jph4 (junctophilin 4): acts upstream of or within, IGI with Jph3 PMID:17347645 | involved in, IBA
- Kat2a (K(lysine) acetyltransferase 2A): involved in, IMP PMID:25024434
- Kcnq2 (potassium voltage-gated channel, subfamily Q, member 2): acts upstream of or within, IMP PMID:18483067
- Kcnq3 (potassium voltage-gated channel, subfamily Q, member 3): acts upstream of or within, IMP PMID:18483067
- Large1 (LARGE xylosyl- and glucuronyltransferase 1): acts upstream of or within, IMP PMID:24753587
- Lypd6 (LY6/PLAUR domain containing 6): acts upstream of or within, IDA (occurs in visual cortex) PMID:32467358
- Lzts1 (leucine zipper, putative tumor suppressor 1): involved in, IBA; ISO; IEA
- Map1a (microtubule-associated protein 1 A): involved in, IMP PMID:26609151
- Mdga1 (MAM domain containing glycosylphosphatidylinositol anchor 1): acts upstream of or within, IMP PMID:29281813
- Mecp2 (methyl CpG binding protein 2): acts upstream of or within, IMP PMID:16399702
- Mef2c (myocyte enhancer factor 2C): involved in, IMP (occurs in CA1 field of hippocampus) PMID:22496871
- Myo6 (myosin VI): acts upstream of or within, IMP PMID:16819522
- Npas4 (neuronal PAS domain protein 4): involved in, IMP PMID:18815592
- Ntrk2 (neurotrophic tyrosine kinase, receptor, type 2): involved in, IEA
- Oxtr (oxytocin receptor): involved in, IDA PMID:25303526; IDA PMID:25874674; IDA PMID:38267576; IDA PMID:40934325
- P2rx3 (purinergic receptor P2X, ligand-gated ion channel, 3): acts upstream of or within, IMP PMID:17074061
- Plk2 (polo like kinase 2): involved in, IMP PMID:21382555; IBA; ISO; IEA
- Psen1 (presenilin 1): acts upstream of or within, IMP PMID:11814648; IGI with Psen2 PMID:15066262
- Psen2 (presenilin 2): acts upstream of or within, IGI with Psen1 PMID:15066262
- Ptn (pleiotrophin): involved in, IMP PMID:11414790
- Rapgef2 (Rap guanine nucleotide exchange factor (GEF) 2): involved in, ISS; ISO
- Rara (retinoic acid receptor, alpha): involved in, ISO; IEA
- Rasgrf1 (RAS protein-specific guanine nucleotide-releasing factor 1): involved in, ISS; IBA; ISO
- Sct (secretin): involved in, IMP PMID:18534766
- Sctr (secretin receptor): involved in, IMP PMID:17008357
- Shank3 (SH3 and multiple ankyrin repeat domains 3): acts upstream of or within, IMP (occurs in hippocampus CA1; occurs in Schaffer axon collateral) PMID:21558424
- Sipa1l1 (signal-induced proliferation-associated 1 like 1): involved in, ISS; IBA; ISO
- Slc38a1 (solute carrier family 38, member 1): involved in, IMP PMID:31050701
- Sorcs3 (sortilin-related VPS10 domain containing receptor 3): involved in, IMP PMID:27935149
- Spg11 (SPG11, spatacsin vesicle trafficking associated): acts upstream of or within, ISO
- Syngap1 (synaptic Ras GTPase activating protein 1 homolog (rat)): involved in, ISS; ISO
- Ube3a (ubiquitin protein ligase E3A): involved in, IDA PMID:30020076
- Unc13c (unc-13 homolog C): involved in, IEA
- Vps13a (vacuolar protein sorting 13A): acts upstream of or within, IMP PMID:37714309
- Ywhag (tyrosine 3-monooxygenase/tryptophan 5-monooxygenase activation protein, gamma polypeptide): involved in, ISS; IEA; ISO
- Zzef1 (zinc finger, ZZ-type with EF hand domain 1): acts upstream of or within, IMP (occurs in hippocampus CA1) PMID:25709106; IMP (occurs in hippocampus) PMID:33158444

Genes annotated directly: involved in, ISO (4):
- Crhr1 (corticotropin releasing hormone receptor 1)
- Oxt (oxytocin)
- Gria1 (glutamate receptor, ionotropic, AMPA1 (alpha 1))
- Nfatc4 (nuclear factor of activated T cells, cytoplasmic, calcineurin dependent 4)
